Organism: Mus musculus
Source: miEAA, NPInter precursor

microRNAs (2):
- mmu-mir-27b
- mmu-mir-27a

microRNA set: 2610020H08Rik
